vesicoureteral reflux 2
Homo sapiens, GenCC gene-disease validity submissions

Identifier: MONDO:0012573

Genes (1):
- ROBO2 (roundabout guidance receptor 2): strong (autosomal dominant, Ambry Genetics); strong (autosomal dominant, Labcorp Genetics (formerly Invitae)) PMID:15130495 PMID:17357069; strong (autosomal dominant, PanelApp Australia) PMID:17357069 PMID:18235093
